Bradyrhizobium sp.: curated Gene Ontology annotations
Source: UniProt-GOA
Evidence codes: IDA direct assay

dioxygenase activity (molecular function, GO:0051213)
- naaB (5-nitrosalicylic acid 1,2-dioxygenase): enables, IDA PMID:21498645

lactonohydrolase activity (molecular function, GO:0046573)
- naaC (Probable 2-oxo-3-(5-oxofuran-2-ylidene)propanoate lactonase): enables, IDA PMID:21498645
